Organism: Mus musculus
Source: miEAA, GO Annotations indirect mature

microRNAs (39):
mmu-miR-10a-5p, mmu-miR-10b-5p, mmu-miR-1192, mmu-miR-1195, mmu-miR-124-3p, mmu-miR-126a-5p, mmu-miR-129-5p, mmu-miR-15a-5p, mmu-miR-17-5p, mmu-miR-21a-5p, mmu-miR-27a-3p, mmu-miR-296-3p, mmu-miR-298-5p, mmu-miR-3065-5p, mmu-miR-3082-5p, mmu-miR-3087-3p, mmu-miR-3089-5p, mmu-miR-324-3p, mmu-miR-339-5p, mmu-miR-344d-3p, mmu-miR-344e-3p, mmu-miR-3470b, mmu-miR-3471, mmu-miR-361-5p, mmu-miR-410-3p,
mmu-miR-450b-5p, mmu-miR-466b-3p, mmu-miR-466c-3p, mmu-miR-466p-3p, mmu-miR-495-3p, mmu-miR-501-3p, mmu-miR-5098, mmu-miR-5113, mmu-miR-668-3p, mmu-miR-706, mmu-miR-712-5p, mmu-miR-713, mmu-miR-759, mmu-miR-9-5p

microRNA set: mitochondrial nucleoid (GO:0042645)
